# paroxysmal nonkinesigenic dyskinesia 1

Organism: Saccharomyces cerevisiae S288C
Source: Alliance of Genome Resources disease annotations
Evidence codes: IEA electronic annotation

A dystonia that is characterized by attacks of dystonic or choreathetotic movements precipitated by stress, fatigue, coffee or alcohol intake or menstruation, and has material basis in autosomal dominant inheritance of heterozygous mutation in the PNKD metallo-beta-lactamase domain containing gene on chromosome 2q35.

Associated genes (2):
- GLO2 (hydroxyacylglutathione hydrolase GLO2): implicated via orthology, IEA based on PNKD (Hsa), Pnkd (Mmu)
- GLO4 (hydroxyacylglutathione hydrolase GLO4): implicated via orthology, IEA based on PNKD (Hsa), Pnkd (Mmu)

Identifier: DOID:0090049
Synonyms: Dystonia 8; DYT8; familial paroxysmal choreoathetosis; Familial Paroxysmal Nonkinesigenic Dyskinesia; FPD1; Mount-Reback syndrome
Parent terms: is a autosomal dominant disease; is a choreatic disease; is a dystonia
